# YgbI iModulon

Organism: Escherichia coli K-12 MG1655
Source: iModulonDB, dataset precise815
Method: independent component analysis of an RNA expression compendium
Expression variance explained: 0.08%

Member genes:
- araD (b0061): L-ribulose-5-phosphate 4-epimerase AraD [Carbohydrate transport and metabolism]
- araB (b0063): ribulokinase [Nucleotide transport and metabolism]
- glxR (b0509): tartronate semialdehyde reductase 2 [Lipid transport and metabolism]
- dmlA (b1800): D-malate/3-isopropylmalate dehydrogenase (decarboxylating) [Energy production and conversion]
- ygbI (b2735): putative DeoR-type DNA-binding transcriptional regulator YgbI [Transcription]
- ygbJ (b2736): putative L-threonate dehydrogenase [Lipid transport and metabolism]
- ygbK (b2737): putative 3-oxo-tetronate kinase YgbK [Function unknown]
- ygbL (b2738): putative 3-oxo-tetronate 4-phosphate decarboxylase YgbL [Carbohydrate transport and metabolism]
- ygbM (b2739): putative 2-oxo-tetronate isomerase YgbM [Carbohydrate transport and metabolism]
- ygbN (b2740): putative transporter YgbN [Amino acid transport and metabolism]
- kduI (b2843): 5-dehydro-4-deoxy-D-glucuronate isomerase [Carbohydrate transport and metabolism]

Regulator: YgbI
Category: Carbon Metabolism
Overlap with the known regulon: precision 55%, recall 100%
